NONHSAG035205
Homo sapiens, miEAA, NPInter precursor

microRNAs (4):
- hsa-mir-181c
- hsa-mir-181d
- hsa-mir-216b
- hsa-mir-320a
